thiamine pyrophosphate binding
Xenopus tropicalis, Gene Ontology annotations

Binding to thiamine pyrophosphate, the diphosphoric ester of thiamine. Acts as a coenzyme of several (de)carboxylases, transketolases, and alpha-oxoacid dehydrogenases.

Identifier: GO:0030976
Synonyms: aneurine pyrophosphate binding; cocarboxylase binding; diphosphothiamin binding; thiamin pyrophosphate binding; TPP binding
Parent terms: is a vitamin binding; is a anion binding; is a cation binding; is a quaternary ammonium group binding; is a heterocyclic compound binding; is a sulfur compound binding
Aspect: molecular function
Evidence codes: IBA biological aspect of ancestor; IEA electronic annotation

Genes annotated directly (3):
- tkt (transketolase): enables, IBA
- hacl1 (2-hydroxyacyl-CoA lyase 1): enables, IEA; IBA
- tktl2 (transketolase-like 2): enables, IBA

Genes annotated directly: enables, IEA (4):
dhtkd1, ogdhl, ogdh, hacl2
